Organism: Xenopus tropicalis
Source: Gene Ontology annotations
Aspect: biological process
Evidence codes: IBA biological aspect of ancestor

Genes annotated directly (1):
- gins1 (GINS complex subunit 1 (Psf1 homolog)): involved in, IBA

GO term: DNA strand elongation involved in mitotic DNA replication
Any DNA strand elongation involved in mitotic cell cycle DNA replication.
Identifier: GO:1902983
Synonyms: DNA strand elongation involved in mitotic cell cycle DNA replication
Parent terms: is a DNA strand elongation involved in nuclear cell cycle DNA replication; is a mitotic cell cycle process; part of mitotic DNA replication
